MARK1 (microtubule affinity regulating kinase 1)
Homo sapiens, PTMsigDB

Category: kinase substrate sites curated by PhosphoSitePlus

Substrates and sites (4):
- DIXDC1 (DIX domain containing 1): S381; S592
- FEZ1 (fasciculation and elongation protein zeta 1): S58
- MAPT (microtubule associated protein tau): T231; S320; S396; S262; S324; S293; S356; S422; S305
- TNK1 (tyrosine kinase non receptor 1): S502
